Organism: Mus musculus
Source: miEAA, GO Annotations indirect mature

microRNAs (20):
- mmu-let-7b-5p
- mmu-miR-15a-5p
- mmu-miR-181a-5p
- mmu-miR-18a-5p
- mmu-miR-18b-5p
- mmu-miR-223-3p
- mmu-miR-26a-5p
- mmu-miR-3059-5p
- mmu-miR-324-3p
- mmu-miR-340-5p
- mmu-miR-34b-5p
- mmu-miR-425-5p
- mmu-miR-466d-5p
- mmu-miR-466i-5p
- mmu-miR-466k
- mmu-miR-466l-5p
- mmu-miR-653-5p
- mmu-miR-758-3p
- mmu-miR-7b-5p
- mmu-miR-9-5p

microRNA set: dense core granule cytoskeletal transport (GO:0099519)
